6-Thioguanine
Homo sapiens, DSigDB

Evidence: PubChem bioassay activity

Targets (15):
- AHR (aryl hydrocarbon receptor): AhR Potency (uM) 28.1796 uM; Potency 61.1306 uM; AhR Potency (uM) 61.1306 uM
- AR (androgen receptor): Potency 6.9167 uM; Potency 10.6822 uM; Potency 16.9301 uM
- CYP19A1 (cytochrome P450 family 19 subfamily A member 1)
- EHMT2 (euchromatic histone lysine methyltransferase 2): Potency 2.2387 uM
- ESR1 (estrogen receptor 1): Potency 0.7501 uM; ER Potency (uM) 8.41586 uM; Ratio Potency (uM) 17.5753 uM; Potency 18.9773 uM
- HBB (hemoglobin subunit beta): Potency 1.12202 uM; Potency 5.0119 uM; Potency 31.6228 uM
- HPGD (15-hydroxyprostaglandin dehydrogenase): Potency 35.4813 uM
- IDH1 (isocitrate dehydrogenase (NADP(+)) 1): Potency 2.3109 uM
- ITGA4 (integrin subunit alpha 4)
- MITF (melanocyte inducing transcription factor)
- NFE2L2 (NFE2 like bZIP transcription factor 2): Ratio Potency (uM) 3.71186 uM; Potency 4.7326 uM; Ratio Potency (uM) 5.51527 uM; Ratio Potency (uM) 5.95797 uM
- NR3C1 (nuclear receptor subfamily 3 group C member 1): Potency 23.9145 uM; Potency 30.111 uM; Potency 43.6412 uM
- PAX8 (paired box 8): AC50_uM 0.26 uM; AC50_uM 1.18 uM
- TDP1 (tyrosyl-DNA phosphodiesterase 1): Potency 1.1582 uM; Potency 1.8356 uM; Potency 1.8837 uM; Potency 2.1136 uM
- TNFRSF10B (TNF receptor superfamily member 10b)
